Organism: Homo sapiens
Source: Gene Ontology annotations
Aspect: molecular function
Evidence codes: IDA direct assay

Genes annotated directly (1):
- UNC93A (unc-93 homolog A): enables, IDA PMID:41075780

GO term: N-acetylglucosamine transmembrane transporter activity
Enables the transfer of N-acetylglucosamine from one side of a membrane to the other. The D isomer of N-acetylglucosamine is a common structural unit of glycoproteins in plants, bacteria and animals; it is often the terminal sugar of an oligosaccharide group of a glycoprotein.
Identifier: GO:0015572
Synonyms: D-GlcNAc transmembrane transporter activity; N-acetyl-D-glucosamine transmembrane transporter activity; N-acetylchitosamine transmembrane transporter activity
Parent terms: is a carbohydrate derivative transmembrane transporter activity
